Set: Hypertrophy, Left Ventricular
Species: Homo sapiens
Database: Harmonizome dataset CTD Gene-Disease Associations
Link: http://ctdbase.org/detail.go?type=disease&acc=MESH:D017379
Set type: disease
Association: gene-disease associations by manual literature curation
Measurement: association by literature curation

Genes (457):
AGT ACE NPPA FN1 COL1A1 MYC REN ACTA1 AHR EDN1 CKB ADRB3 STK11 COL3A1 PPP3R1 CMA1 PPP3CA AGTR2 RPS6KB1 GDF15 GAA MTOR HBEGF CKM TGFB1
NOS3 NPPB BAX MMP2 CCL2 MYH7 TNF NOS2 BCL2 CASP3 RELA CAT AGTR1 FOS MMP9 FASLG VEGFA IL6 MAPK1 ADIPOQ AKT1 LEP CYBB SERPINE1 SOD2
MAPK3 NFKB1 IL1B IL10 CYBA PTGS2 ADRB2 VCAM1 NCF1 HMOX1 MPO PPARGC1A PPARA BDKRB2 SOD1 ACTA2 TIMP1 EGR1 CCN2 ATP2A2 UCP2 TIMP2 MYH6 IGF1 JUN
ADRB1 HSPA5 KNG1 CYP3A4 PPARG ACE2 ICAM1 SPP1 IFNG ABCB11 INS CREB1 SLC15A1 LPL NOX4 FAS CRP NGF DRD2 PLAT APOE BCL2L1 CLU NFKBIA GFAP
GSK3B NOS1 CXCL1 CEBPA CXCL10 KCND3 CCL3 TP53 DDIT3 JUNB MAPK14 AVP XDH VIM BDNF ABCB1 CASP9 GCLC MAPK8 NFE2L2 DUSP1 CDKN1A SLC22A2 IL1A APOB
CASP7 PRL CALCA FOXO1 OLR1 NPY TGFB2 DRD1 IL12B SGK1 CD36 ABCC2 IL4 IL18 G6PD OXT ABCC3 GJA1 STAT1 CYCS CPT1A GOT2 CCND1 EDNRA SELP
STAT3 CTNNB1 PDGFB CXCL8 CDK4 FASN TH TAC1 CAMK2A NCF2 NR4A1 RAC1 JAK2 CDKN1B NR3C1 GSTP1 SLC8A1 CYP11B2 SMAD2 EGFR EDNRB SLC2A4 SLC15A2 BAD GSTM1
TLR4 SLC22A1 PCNA HIF1A TK1 ACTB ALB GATA4 KCNH2 CASP8 FOXO3 IGF1R FABP4 IL2 GAL ASS1 JUND PPARD UCP1 CYP1A1 F2 PRKCE PKM PENK PRKCB
NPHS1 SMAD3 RYR2 VDAC1 PRKAA1 LDLR NR3C2 ATP5F1B ID1 ASNS TPI1 ADRA1B AQP2 RB1 MAP2K1 MKI67 ARHGAP5 MMP1 CYP3A5 IL1RN GAPDH KLF4 CCL5 FGF2 ACACB
ENO1 CCND2 XBP1 TFRC EIF2S1 SREBF1 SDC2 CAV1 SCARB1 FOSB MMP3 CYP2C8 CYP1A2 FOSL1 COL1A2 NR1I2 LOX ALDH2 ATP5PB ABCC4 PDGFRB MAPK9 HTRA2 TGFBR2 CCNA2
BNIP3 KDR HSPD1 CCNL1 MAOB S100A8 TIMP3 HMGCR TNFRSF11B CD68 PTHLH ADRA1A ATF6 COMT CYP2D6 ABCA1 EPO CACNA1C FOSL2 PTK2 GSR ADM ATF3 CSF2 PRKCA
TGFBR1 ACACA S100B APP PLCB3 IRS1 JAK1 GAP43 CYP2C9 ADRA1D MGLL APOA1 CDK1 POMC ANXA3 BAK1 ATP1A1 GNB1 RNF128 NDRG1 ACTG2 S100A6 ADORA2A BECN1 CCR2
BDKRB1 F3 CXCR4 IL2RA HGF SP1 HMGCS1 UCP3 STAR MSMO1 NRP1 FDPS BIRC5 HOMER1 EIF2AK3 ACADM DIO2 ARRDC3 PMAIP1 CD14 NFATC4 CD44 MBP SLC2A3 CTSD
FLT1 AQP1 CASP4 NDUFA5 PDIA3 GNAS PARP1 SLC2A2 SQLE ADORA1 EGF TJP1 SPARC ATP5F1A PER1 KCND2 TFDP2 AGER BMP7 FKBP4 RETN CDK2 ERRFI1 SLC22A9 LITAF
BIRC3 ELK1 GPAM TNFSF11 CASP6 ATP5PD MAP2 TFAM TNFRSF1A NDUFV2 GPX2 PECAM1 KCNK3 RHOA GPX1 NDUFS1 ABCC1 GSK3A GDNF SLC6A3 GH1 IRS2 THBD CRH SULT1A1
PTEN H2AX MYLK PHGDH EEF1A1 P4HB ANXA1 CS ACOX1 SLC22A3 UCHL1 NME2 RAMP2 DCN RET FABP3 CXCL2 EPOR EIF4EBP1 CEBPB SOCS3 SNCA CRYAB ANGPT2 CYP2E1
HSF1 CYP27A1 TGFB3 ALDH1A1 TNFAIP2 RAMP3 TRIB3 HNF4A ACSL5 LEPR GSN ATF4 SELENOP KCNA1 HSPA1A NOX1 NUF2 PRIM1 TF SUV39H1 B2M LSS LHB DHCR7 PPP5C
INSIG2 SQSTM1 HSPE1 INSR CDKN1C PGK1 NDUFV1 ATP5MG AIFM1 CYP7A1 HSP90AA1 CYB5A CXCL12 SLC22A4 LIPE PRKCD CAPZB COX7A2 CASP1 NR2F2 SERPINE2 CYP1B1 HMGCS2 FKBP5 PPP1R12A
PLAU ATP5F1C EIF2B4 TIMM23 LRP1 RASD1 ABAT
